Organism: Homo sapiens
Source: Harmonizome dataset GO Cellular Component Annotations 2025
Set type: cellular component
Association: gene-cellular component associations from curated gene annotations
Measurement: association by literature curation

Genes (10):
- CLN3 (CLN3 lysosomal/endosomal transmembrane protein, battenin)
- FTH1 (ferritin heavy chain 1)
- FTL (ferritin light chain)
- LAMP2 (lysosome associated membrane protein 2)
- LRRK2 (leucine rich repeat kinase 2)
- MAP1LC3A (microtubule associated protein 1 light chain 3 alpha)
- NCOA4 (nuclear receptor coactivator 4)
- PIK3C3 (phosphatidylinositol 3-kinase catalytic subunit type 3)
- PLEKHM1 (pleckstrin homology and RUN domain containing M1)
- SQSTM1 (sequestosome 1)

Set: autolysosome
A type of secondary lysosome in which a primary lysosome has fused with the outer membrane of an autophagosome. It is involved in the second step of autophagy in which it degrades contents with acidic lysosomal hydrolases. (Gene Ontology, GO_0044754)
Link: http://amigo.geneontology.org/amigo/term/GO:0044754
